# BHLHE40

Organism: Homo sapiens
Source: Harmonizome dataset JASPAR Predicted Human Transcription Factor Targets 2025
Set type: transcription factor
Association: target gene-transcription factor associations predicted using known transcription factor binding site motifs
Measurement: association by computational motif search

basic helix-loop-helix family, member e40. This gene encodes a basic helix-loop-helix protein expressed in various tissues. The encoded protein can interact with ARNTL or compete for E-box binding sites in the promoter of PER1 and repress CLOCK/ARNTL's transactivation of PER1. This gene is believed to be involved in the control of circadian rhythm and cell differentiation. [provided by RefSeq, Feb 2014] (NCBI Entrez Gene Database, 8553)

Genes (1559):
TFDP1, POTEH, POTEM, SLC39A13-AS1, H4C15, GTPBP6, GET4, TFDP3, ILF3, TEX28, TKTL1, CIART, DDX18, TSNARE1, PROC, GDNF, H2AC11, POTEJ, LAMP1, ENO1, TBC1D3G, HNRNPH2, CDK5RAP3, ZNF565, SLC25A31,
TRIM50, FKBP6, TRAPPC5, C1QC, LOC100288966, CD320, UQCR11, DPEP3, HOOK1, NOSTRIN, IL3RA, SCGB1D1, PINX1, CBFA2T2, MPC1L, SACK1F, RNASEK, FAM184B, DUT-AS1, KAT5, RRAGB, TSR3, GNPTG, HRAS, ZZZ3,
PNLDC1, CTSF, LIMK1, YDJC, ENTHD1, TERB1, USP48, RAB3A, TMEM204, AATF, HSF2, NKIRAS1, CLCN7, BLOC1S3, EEF1AKMT4-ECE2, CD22, ACTL8, PLD6, CTSD, CSTB, SYT12, TRIM74, MISP3, DRC3, DUSP2,
SDE2, FXYD2, SPTBN4, ANKRD37, DHX36, MMACHC, ACOD1, EEF2K, EGFL7, SRMS, RGS9BP, PUDP, LY6E, COL26A1, LRTM1, SLBP, AK8, CADPS, MRPL43, CYGB, AARSD1, MAP3K2, FARP1, RAB26, SNRNP35,
ACD, MYO7A, APOBR, MYBPC1, NLRP4, ZC3H15, TMEM123, TMEM213, ZXDC, CLUL1, CCDC146, ARFGAP3, ARHGAP35, ATP7A, PGK1, BAX, IGF2R, HPS5, UBE2Q1, MTHFR, THAP8, WDR62, CEACAM1, MAP7D2, PPY,
PIP4P1, CCDC169-SOHLH2, GIGYF1, PPP1R1B, MZB1, AMDHD2, IP6K1, ZNF814, PNPLA8, TMEM116, SLC23A1, FAM174C, ATIC, ZFYVE26, NDUFAF1, OXA1L, PSME3, RTN4RL2, SPNS1, HSPBAP1, PNMA6E, HNRNPCL4, OSGEP, XKR9, LACTB2,
HEXA, EPS8L2, FAM178B, SUPV3L1, PPP1R3B, TBC1D17, AGTRAP, MCM7, VPS11, SLC25A32, NEURL2, ARC, MMP21, DHDDS, ZNRF2, MRPL45, RRP7A, ABCB6, SERPINA2, GIMAP5, SLC25A13, DAZAP1, NT5C, SCO2, ZNF438,
RAB11FIP2, FRMD4A, RPUSD4, SIRAL1, MYBBP1A, FMR1, ARF6, SMYD3, GCC2, MYOCOS, DNPH1, ADNP2, HSFX1, NAPSA, GTF2A1, IFT122, MCRIP1, RMND1, DCPH1, LRIG3, ALDH3B1, S100A14, COMMD8, SYNJ2, UBE2D4,
URGCP, CAPN12, PWP1, ZMAT3, PNPO, ALDH3B2, CSP2, EGLN2, TDRD1, KRTAP5-7, ZBTB37, ZBTB24, ANAPC7, NAT8, PRTN3, TPSB2, ATP6V1G1, GABARAPL1, ANGPTL4, DNAJC2, JOSD1, TAF6L, CHMP4B, CAPN8, EIF5AL1,
LRRC37A3, LAMTOR1, TOMT, KLRG2, EXOSC5, COPS4, FAM131C, PHF20L1, FFAR2, NFILZ, ARRDC5, CHAMP1, SLC33A2, PRNP, SYCP2L, TENT5B, MTHFD1L, MTCH2, GOLIM4, NAA40, TANC2, MAX, ZCCHC12, TIMM13, OR2A2,
SLC13A3, ZNF239, ALG3, EEF1AKMT4, ULK3, INO80C, NR1I3, HELT, PDPR, TJP3, PTDSS2, ZNF296, KRTAP10-4, STK33, SNX5, HHAT, SUPT16H, RPL22, MAN1B1, UBA52, CIPC, LDHA, RNF103-CHMP3, STT3A, RNF138,
PCDHGA8, RGS14, DYM, MAFG, GPNMB, CLUH, CLEC20A, SETD6, FAM216A, TMEM265, PDPK1, SYCP2, CPNE2, VAC14, DIS3L2, GMNN, MAPRE1, PRR5-ARHGAP8, DCLRE1B, NIT1, PFDN2, AURKC, RNASE1, LIMS3, WSB1,
RUVBL1, PRSS53, CD302, CENPS-CORT, EXPH5, EEFSEC, SCRIB, SATB2, CDV3, SLC1A6, SMKR1, UBE2R2, HNRNPC, ZNF835, TCL1B, SLC25A19, LILRA6, FZD9, GOLGA8B, PAGE1, ADAMTS13, PP2D1, SLC25A41, MAP1LC3C, SLC1A7,
CCT6A, PSPH, KLC3, SLC61A1, CD300LF, PCNX4, GPD1, TDRD9, ATP5MJ, COLEC11, FN3K, RPH3A, TTC7A, SMIM47, TESMIN, SH3BP5, NRN1, MKKS, DOC2A, GPHRA, DNAJC5, SH2D6, TTC24, FANCG, CCDC182,
NLRP7, SPDYE16, OLAH, MCCC2, GRM4, SPMIP10, LACRT, POLR2J3, ZG16, MLKL, CEP295NL, CELF5, GHITM, MMAB, OCM2, ZFAND6, ATP5F1D, CSNK1E, MEI1, IFITM2, GDPD5, F7, SPDYE6, FZR1, SLC19A1,
TANK, NYAP1, SGK3, DDX19B, AARS1, CTDP1, PTRH2, METTL21A, NUDT18, PLA2G12A, TMEM156, TPCN1, DRC10, SLC26A1, KRTAP12-1, KRTAP12-2, HMGN4, CARNS1, KLHDC4, CEACAM20, MSL3B, DRG2, TSPAN16, MRPS6, SLC5A3,
COX5A, KIF3B, NANOS1, IL9R, ASDURF, TMUB1, TNFRSF10D, TMEM92, CERS1, NDUFC2-KCTD14, OR2T3, SLC17A2, NCLN, NSMCE2, WASHC5, PEX11A, WDR93, NDUFB8, BCL2L13, PCBP4, ZNF212, ST3GAL4, N4BP3, KRTAP5-11, HNF1A,
PRSS58, RHOA, RGL4, ITGB6, PRSS38, KPTN, PCDHB16, HOMER2, FEM1C, CLCF1, GYPE, FAM234A, MUCL3, CCT8, HMMR, MIEF2, ZBTB14, DDIT3, GPR143, SHROOM2, DCDC2C, H3C7, TBC1D32, TOM1L2, PPP4R2,
KRTAP12-3, DLL4, ATP5PO, ABHD18, CD47, KYAT1, CBX7, ZNF787, DVL2, WASHC2A, WASHC2C, STMN1, SIRT1, FOXRED2, UBE2B, CDKL3, CUTA, DNAJB9, THAP5, PICALM, MCOLN1, UBAP2, MACROD1, DDN, ITGA7,
BLOC1S1, CD55, CCND3, GNS, TBC1D30, AP5Z1, ATG3, SPPL3, CTAGE8, MRAS, BEX3, SPG21, ZNF341, ZNRF3, GYG2, ATOH7, GPHN, ARSL, YY2, TGFBRAP1, RSPO4, NAA50, ATP6V1A, MIPEP, STK31,
MED28, CLCN6, HOXB4, TSPY10, LHFPL7, BCAS3, OLFM2, KAT6A, ARFGEF2, TMEM219, UBE2V2, DDX51, TRPM7, SET, KHSRP, HGH1, WEE1, TBC1D3K, SNRPA, PLPP2, GTF3A, SELENOP, CEP83, NFX1, LONP1,
VXN, GLYR1, HSPE1-MOB4, NPM3, RAB11FIP1, CCDC169, GNPDA1, MOCOS, TBC1D28, PATZ1, SLC7A5, SLC30A5, CACUL1, CHTF18, TRMO, ZMYM1, RNF227, TBC1D3L, TBC1D3I, IFRD2, CDK16, NDUFA11, CREBRF, CPT1A, TULP4,
ADAT2, PEX3, ZFP57, TKTL2, CENPM, SMIM45, CD248, DFFA, KCNJ2, SSBP4, ZBED6, ZC3H11A, ATXN3, SNAI1, CYTH4, ABCA9, TBCEL, CDKN2C, LINC02854, NOL8, CENPP, GAGE12C, GAGE1, GAGE13, GAGE12H,
GAGE12J, GAGE12D, GAGE12E, GAGE12F, GAGE12G, GAGE2E, GAGE2A, ASPSCR1, PTPRS, STK17A, RAD23A, DDX54, UBXN6, USP32, PTEN, TBC1D3, TBC1D3B, OBP2A, DHX35, MBTD1, TRIP6, DEFB4A, MTUS1, IGF2BP3, GRPEL2,
WDR6, MAT1A, PLBD2, COMTD1, OTUD1, ZNF789, PIP4K2C, DIP2B, WDSUB1, TMEM185B, MAMDC4, IFT38, SSH3, TCEAL6, CDC37, IL34, SLC25A23, DCDC2, UMODL1, CKMT2, WDR4, NDUFV3, HMGA2, AAAS, RRAGC,
NMRK2, TCEAL7, UGT1A1, PRMT3, HSPE1, PLVAP, SNRPC, KDM6A, ZNF207, DEFB131A, DAG1, ATP6V0D1, SRFBP1, SEC14L3, DCHS2, WDR35, RAB5A, EFHB, COLEC12, TLE6, BIK, GALP, KBTBD8, IL17C, RERE,
CBX6, TCN2, PES1, GHRHR, JCAD, SFTPA2, CREG1, CSF2RB, TRUB2, UVRAG, SULT1A4, UBE2E1, GJC3, THNSL1, BNC2, YAP1, THAP7, LMTK3, AFF2, SEMA6D, ABCA2, SPMAP2, TLR2, SULT1A3, ABCF1,
IL32, SDR9C7, RPEL1, COX6A2, ZNF584, RSPH10B, MS4A5, NEK8, MYH7B, CDCP1, RABL2A, WNT2B, STC2, BCKDHA, CYP11B1, ZMYND12, ELANE, MRPL33, GPX2, CEL, FAM9A, SEPTIN7, POTEA, SOX3, H2BC12,
HERPUD1, DND1, LCE2A, CHIC2, UNC13D, ZBTB21, TMEM232, PRSS36, FMNL3, SMIM10L2B, COASY, LAMTOR4, OBI1, HSFX2, INO80, ZNF57, RAB4A, ACSS1, RALGAPA2, DDX4, DZIP1, CCDC144A, CPLX3, KRT78, REV1,
FAM3B, STRBP, ICAM5, HSPBP1, PRM3, METTL26, TMEM171, SCMH1, PGM2, SMIM19, SNX1, CIAO2A, PTH1R, GVQW3, TNFRSF1B, QRFP, POMT1, DDHD2, SLC20A1, PARVA, HABP2, ZSCAN2, NUTM1, NOP10, SIRT2,
FHIP2B, SCAMP3, FXYD1, RPL7L1, SLC30A6, SLC35D4, STARD10, RALB, MYDGF, WDR89, VCF2, RNF145, EIF3B, SNX8, AQP6, SLC35H1, SAYSD1, LRRC10B, KHDRBS1, ISOC2, SPPL2B, TM4SF20, LSM7, LY9, ZNF146,
WFS1, NME4, GEMIN5, ZNF324, PER3, STAG3, GLOD5, PPM1E, KRTAP13-2, TMEM259, ZNF202, NPRL3, EIF3K, MAP4K1, C5AR2, NHLRC1, TAF4B, ALPL, TRIP13, ZNF236, TBC1D15, COLEC10, SLC25A22, CFH, RNFT2,
MEN1, SMARCD1, KLHL30, GPN3, MRPL49, FAU, NCOA6, ZNF738, FOXN1, SECISBP2, PHYHIP, F3, MORC1, SNAPC4, FTCDNL1, SLC6A15, OAF, RRAGD, NFRKB, TBK1, KREMEN2, NUP50, AQP12A, SEPTIN11, CHID1,
CFAP276, DCAF13, BTC, CLPSL2, NENF, FBXO15, RMI2, LRRC37A2, BATF2, PLIN5, PNMA5, NDUFS7, SLC22A24, SMAD2, GMPPB, AGO1, RANGRF, CNPY2, LZTS1, SLTM, SYNCRIP, CLPS, MYD88, PPIAP39, NR2C1,
IRF3, CFAP68, PPM1H, UTP25, CUL3, SLC25A12, METAP1D, RYR1, CHGA, PCDHA4, RPL19, PXDNL, SHMT1, FA2H, RMDN1, CPNE3, TTLL11, PCDHGA5, TMEM235, NACC1, EIF2AK2, ZNF628, TTLL10, LIMS2, CEP95,
ITIH6, PNISR, SLC48A1, SSTR3, PKN2, CHSY1, FAM47E-STBD1, CGREF1, ZBED3, ISG15, ARMC9, MPHOSPH8, PRELID1, RAB24, HMBOX1, INTS9, TMEM222, BICC1, OR6C74, QTGAL, ETFBKMT, PCBP1, NPIPB12, CKLF-CMTM1, MIDEAS,
SCAPER, SLC7A9, SYT5, DHX34, EVL, CCDC107, NUDCD3, GPR155, PLBD1, ZP4, ZC3H8, ZNF667, HPSE, YPEL5, RTKN2, GPS2, XPO5, PLTP, ZNF771, ALPP, ANLN, QKI, ECSIT, PLS1, PDZK1IP1,
STAT1, LYPD1, OBP2B, GPX1, PDE8A, CBLL2, OR13C3, KPNA4, RGS16, NSD1, PRKAR1B, IVNS1ABP, KDM4B, IGFBP3, RALGDS, SLC6A16, PRELID3A, XRN2, HDGFL2, TNFRSF8, IL6R, ZBTB2, SLC68A1, EHMT2, SNX32,
IMMT, ATP9B, MRPL20, ASIC1, CUX2, DEFA4, LDHAL6B, NKX1-2, FAM246A, SEL1L2, GRPEL1, POTEC, VENTX, PLAGL1, ZNF133, DPEP1, DUS3L, CD81, SCAND1, SIDT2, CCDC154, TTYH3, PSMA3, SPTLC1, ANXA8L1,
HMBS, XPOT, USP2, KIAA0586, TMEM175, CRYM, RASGEF1B, CXCL10, RTEL1, STMN3, NMUR1, GRID2IP, EMID1, PLCH2, COX8C, PRDX3, DHRS7B, DYNLRB2, KIF16B, TDRD12, USP36, PRICKLE3, ASB6, DDX49, BMAL2,
ACAP3, TLK2, STX1A, MTMR9, LPAR3, ARHGEF18, OTULIN-DT, CCDC124, SLC45A1, ZNG1A, LARP1, IGFBP2, GNAO1, KLF9, BEND3, MX2, SPDYE4, TYW1B, TRPV3, HOOK3, DGLUCY, EBLN1, ACTR5, RPS6KA5, SYT16,
TESK2, ZNF324B, POLG2, MVK, NXT1, NAGLU, MERTK, MRI1, TMEM102, ERCC6, SLC47A2, EPOP, SRGAP2, CMC4, WWOX, CDC42EP1, PTGES, SLC2A9, CLN6, USP3, RBMY1D, PRSS55, PDCL3, ATP5MC1, CCBE1,
SGTA, DLEU7, ACADSB, IKZF5, NECAP2, MLH3, ANO9, RBSN, EXTL2, SLC30A7, NKAIN1, MRPL37, MAP2K1, STX3, TIPIN, CCNC, CDPF1, AGA, OSBPL5, NOP56, MYCBP2, FRA10AC1, SLAMF8, SLFN14, NELFCD,
RARB, KCNN1, CLXN, ITPR1, TBX1, CCL18, VPS35, ADPRM, TTR, SLC12A8, CNN3, GREM2, MBLAC1, OR11A1, REG4, CNDP1, ZNF575, H3C13, TNR, CLEC4C, ATCAY, SLC4A8, DNAH14, SOAT2, UFC1,
KRTAP9-3, CNTRL, CSAD, ZNF740, TRIM6-TRIM34, LPP, OR1L8, SLC4A9, UQCRC1, IL4, VN1R5, TMEM278, TNRC6A, ADGRE5, UBTFL1, PWWP3A, BTBD2, GSTT4, LRRC58, GRIFIN, LMTK2, ZNF534, ITIH1, RNF8, RSL1D1,
PIKFYVE, LHFPL2, ECD, SPZ1, ZAN, TRHR, IKBKG, FAM25G, RNF7, CD70, SRP72, CARHSP1, ZNF730, SSX5, GPAA1, NIP7, KCTD20, PRKD2, PXT1, PPP1R27, ATP6V1E1, PLCG2, OR10G3, COQ6, RPAP1,
SCYGR7, BDNF, RETN, GPRC6A, GGA2, AGO3, GMEB1, RSPH9, TXLNA, SH2D1B, TAC4, RPL3L, WDR77, WDR5, RCBTB2, NRBP1, F2RL3, ATP5IF1, MORC3, SLMAP, RNF10, CLSTN3, PNPLA2, SCYGR8, CATIP,
PHOSPHO2, KLHL23, CFAP210, TMEM191C, LIMS1, SCYGR1, NACA, CAMLG, DDX39A, GOLGA6L2, ADM, EIF2B5, OPN1MW3, NADSYN1, DHCR7, PNCK, PTCD1, ATP5MF, ATP5MF-PTCD1, TP53RK, GPR85, MPZ, BCL11B, RAI14, ZNF846,
MX1, XAGE3, TEX51, RNF125, RANBP2, RHBDD2, NUPR1, GPR160, CNEP1R1, MTERF3, DCHS1, TP53AIP1, DEF6, CALCOCO2, PLXNB3, ZKSCAN5, KDM4C, TRIM63, TRIM2, ENOSF1, IQCF2, PSMB4, TSPAN15, DCAF17, CYB5B,
PSMD2, BZW2, NCOA3, TMEM214, REG3A, ZNF510, PTPRT, SRPK2, PI16, GPR37L1, VPREB3, CXADR, IPO9, HSP90B1, MRGBP, RAB11FIP5, NEIL1, MLLT11, H3-3B, GJB1, OR1I1, ATF7IP2, CAMKK2, CLRN2, GFPT1,
ANXA9, RFC2, C5AR1, MS4A10, RDH13, DOCK6, TMEM17, DPRX, ZNF556, TMEM269, CIROZ, NLRP12, PRAMEF9, HNMT, FRG2B, FRG2, RDH12, TUBA4A, STK11IP, FHL5, CETN1, MFF, LILRA4, APLP2, MARCHF2,
MUC3B, KAT7, MB, RPS21, SNX29, NPIPB2, SSX1, AVL9, DAND5, FBXO38, RAB2A, ARHGEF39, AZU1, UBE2Z, CTSL, TBCK, POLR2L, WDR73, IKZF4, BOK, AJAP1, RPS11, BMERB1, R3HDML, BLVRB,
RAN, SLK, CLIC1, RLN1, RLN2, KCNJ6, TMEM150B, SAA2, PTCRA, PKN1, MICB, SNRPD2, WDR55, NWD1, MED29, GGTLC1, PAF1, ZNF551, CLNS1A, DIDO1, TRAPPC6A, DNAJC13, FADS6, RPL7A, AZIN2,
MED22, LYG2, SMCR8, GTPBP2, PDZD11, MAD2L1BP, HTR4, BTNL8, PTGIR, ZER1, PARVB, LRRC24, PNN, DESI2, PPARG, RSAD1, HOOK2, GPX4, GSDMB, INPP5K, POLA1, TCTA, RNF180, XBP1, MAGEB6,
ZNF429, ZNF138, TMC1, RASSF7, HYLS1, TCF3, RAB14, SLC25A14, HERC6, ATAT1, SLC25A21, ASPNAT, C1QTNF1, TRMU, DUSP8, GALNTL6, KRTAP12-4, MBD3L5, SYNE2, ASNS, ATP6V1D, PKMYT1, DDX1, GALNT15, SIRPD,
MORN3, RLN3, DLK2, YJU2, TEKT2, NDUFAF3, ZFYVE16, HEATR3, CUL2, LAMTOR3, DOT1L, PVALEF, MARCHF11, CCT5, ATPSCKMT, PXMP2, FLOT2, OR52I1, GLYAT, TMEM236, AFG1L, PSD4, MIURF, DIO3, GATD3,
SLC29A4, SMPD2, WTAP, SYNGR4, ZNF345, ZNF790, SNAPIN, NPY4R2, ZNF813, LEO1, IFT172, CEP55, SAXO4, RRM2, CCNT2, RBM28, ZNF418, RBM18, NRF1, CCDC28B, SLC7A6, TMEM40, CGB2, PLXNA3, CERS3,
HIP1, SPATA16, RO60, NPIPA8, ZNF280C, ANPEP, FOXA3, ZNF621, SRRM2, NUP85, FBXO44, SERAC1, SH3D19, FHIP1A, GRPR, RSBN1L, KIAA1328, HORMAD2, GSR, EEIG2, ANGPTL2, HMG20A, TCP11L2, TIMP1, CLCNKA,
CPLANE2, KIR3DL3, SPATA46, HIVEP2, H2BK1, HMGCS1, PCF11, SLA2, B4GALT5, EVPLL, SLURP1, RORB, RPAIN, TGFBR2, UCP1, CTXND1, TRMT13, BCLAF1, DEFA5, MOGAT2, CHURC1-FNTB, PSMB2, ATP1B2, CXCR1, THTPA,
TUBA8, TRAPPC10, IRAG2, PPFIA1, MPP2, TACC3, IL23A, RNASE7, IL4R, PARD6B, ARPC1B, CNOT6L, SLC25A37, TEX30, HSPA14, CDNF, MSANTD7, TSPAN7, DENR, TINF2, WDR47, MOB1B, EID3, NRARP, ZFAT,
SOWAHB, CNKSR3, DENND4A, SNX27, PEAK1, ADCY9, TBCD, SORCS3, NCAM1, RNASE3, BRMS1L, MARCHF6, PEX5L, HM13, HMGXB4, RAB38, SLC25A2, SLC46A1, JUP, HYAL3, NAA80, HIRIP3, GOLGA6L7, NXNL2, ZBTB12,
DYNLT2B, ITGAV, RFLNA, UROD, HECTD3, PDZD2, MPND, FAM78A, LSM14B, PPTC7, DIP2A, NUDCD2, CHST4, PIP4K2A, RNASE12, CDCA7L, PIK3CB, MFSD8, EPS15L1, ENPP2, FAM220A, TMOD3, SMIM10L3, OSCAR, NDUFA3,
ESRRB, TTC28, DSTYK, TUBGCP3, MXRA8, MAB21L3, FBXL16, SRSF1, CYB5A

Link: https://ncbi.nlm.nih.gov/gene/8553
